# ZNF669 (zinc finger protein 669)

Organism: Homo sapiens
Source: ChEA3, GTEx co-expression library
Content: the 300 genes whose expression follows the factor's most closely across GTEx samples

Co-expressed genes (300):
ZNF557, ZNF597, GTF2H2C, SMCR8, KTI12, CLP1, SERPINE3, ZNF155, ZNF845, MGAT2, TMPPE, ZNF490, ZNF699, SPTY2D1, NIPA2, ZNF264, ZBTB24, MED1, SLC7A6OS, ASB7, CHAMP1, HAUS2, EXO5, TOR1A, SMG8,
ALG10, GABPB1, ZBTB2, ZNF670-ZNF695, GNL3L, XRN2, DCLRE1B, UTP23, SLFN12, ZNF813, ZNF701, ZNF79, CXorf38, TNPO3, TGS1, ALG11, M6PR, ZNF93, ZCCHC7, ZNF805, PGBD4, FAAP24, LSM6, ERI1, TMEM185B,
SAAL1, ALG10B, KLLN, TIRAP, CENPBD1P, ZNF852, MOB1A, NME6, BORA, HPS6, MIS18BP1, TIGAR, GATC, ARID3A, CSTF1, SHOC2, RAB8A, UTP14A, ISY1, ACTR2, LSM12, POMK, HMGN4, BCDIN3D, RECQL,
SNRNP40, GMEB1, TRIM34, DUSP12, MCMBP, PIGBOS1, POP1, GTF2H2, ZNF611, ZNF281, ZNF230, BLOC1S4, METTL18, HELB, POLH, PIGB, FANCB, ZNF619, RAMAC, NPAT, ABT1, VTI1A, GCC1, NIN, LMNB1,
SRBD1, SNIP1, ENTPD1-AS1, ZNF526, RNF2, NIP7, SLC30A6, TTC9C, DOK1, ZNF224, SCLT1, FADD, BRCA2, CENPL, ZNF222, FBXO5, QTRT2, DDX18, TRIM56, ZBTB6, TMX1, TAF2, MASTL, VHL, ACTR3,
PTPN22, NAIF1, SLX4IP, DNAJC14, ITGA4, UTP3, DCLRE1C, WASHC2C, TIPRL, ZNF45, RFT1, NUP37, MAD2L1BP, UBE2J1, HAUS8, ZFP69B, BACC1, WDR76, LRRC57, ABHD13, ZNF26, EXOSC3, NSMAF, SMG1P6, KLHL36,
UBL7-DT, PRPF18, RP2, POLR1F, DDX6, PAK2, WRAP53, POLD3, BAX, TOR1B, MYNN, MED18, ZNF773, SMNDC1, PSMD5, NSUN3, ZNF225, SNAP23, RBM15, VRK2, RBM7, USP10, TOPBP1, SUZ12, KBTBD4,
STK4, POLR3C, C3orf38, HAUS1, BOLA2, MOB3A, PRIM1, NFKB1, VIRMA, MICB, APAF1, DBR1, CCNJ, MAGOH, RUMY1, LLPH, TTI2, MED6, GTF2B, ZNF765, SRP72, MRE11, RUMY2, RIOK2, RBM27,
ZNF468, BCL2L12, NUP153, RNF4, MED30, CCDC59, ZNF267, HEATR1, CCDC71, C4orf46, FRG1, SP110, SRSF10, TNFSF4, PPP1R8, AZI2, ZNF830, ZSWIM3, HPS3, VCPIP1, ZNF799, TRIM21, NMI, PPM1D, PRKDC,
VMA12, DLEU2, PMM2, FASTKD3, SNRPB2, ADAM17, DHX8, PRPF4, PUS10, CNN2, TOP3A, ZNF625, RNF111, TAF1B, APOBEC3B, NANP, LPXN, VPS26C, YARS2, ANAPC1, CDC123, ZNF84, RBM12, ING3, ZNF850,
CDC42, DDIAS, NRBF2, APOBEC3F, LCMT2, ASTE1, ZNF14, PTGER2, ACTR8, GNAT2, MTFR2, FDXACB1, ARPC5, SNHG3, TASL, BATF, CWC22, MTDH, RPL13AP20, GRB2, GINS4, CGAS, SLC15A4, BIN3, PTRH2,
ZSCAN20, RMI1, SCAF11, NKAP, COP1, NRAS, ZUP1, MR1, PPP1R18, TANK, TAF1A, NUP50, RAB8B, RILPL2, NOP10, IFNAR2, PATL1, ZNF724, GART, ADCY7, CDC40, PHF5A, ABCE1, LAT2, RNF113A
